Term: gastric mucosa
Species: Rattus norvegicus
Database: TISSUES (Jensen lab), knowledge channel; confidence from 1 to 5
Description: The mucous coat of the stomach.
Identifier: BTO:0001308
Parent terms: is a mucosa; part of abomasum; part of stomach
Aspect: BrendaTissueOBO

Genes annotated directly (2):
- Atp4b (ATPase H+/K+ transporting subunit beta): confidence 4, UniProtKB-RC
- Capn8 (calpain 8): confidence 4, UniProtKB-RC
